Organism: Homo sapiens
Source: Harmonizome dataset HMDB Metabolites of Enzymes
Set type: metabolite
Association: protein-metabolite associations by manual literature curation
Measurement: association by literature curation

Genes (43):
- CD1C (CD1c molecule)
- PIGK (phosphatidylinositol glycan anchor biosynthesis class K)
- CD1B (CD1b molecule)
- PIGZ (phosphatidylinositol glycan anchor biosynthesis class Z (Gwada blood group))
- PIGS (phosphatidylinositol glycan anchor biosynthesis class S)
- GBGT1 (globoside alpha-1,3-N-acetylgalactosaminyltransferase 1 (FORS blood group))
- PIGW (phosphatidylinositol glycan anchor biosynthesis class W)
- ST3GAL5 (ST3 beta-galactoside alpha-2,3-sialyltransferase 5)
- PIGF (phosphatidylinositol glycan anchor biosynthesis class F)
- PIGT (phosphatidylinositol glycan anchor biosynthesis class T)
- PIGO (phosphatidylinositol glycan anchor biosynthesis class O)
- PIGN (phosphatidylinositol glycan anchor biosynthesis class N)
- PIGG (phosphatidylinositol glycan anchor biosynthesis class G (EMM blood group))
- GM2A (ganglioside GM2 activator)
- PIGL (phosphatidylinositol glycan anchor biosynthesis class L)
- GLTP (glycolipid transfer protein)
- PLEKHA8P1 (pleckstrin homology domain containing A8 pseudogene 1)
- LBP (lipopolysaccharide binding protein)
- CD1A (CD1a molecule)
- PIGP (phosphatidylinositol glycan anchor biosynthesis class P)
- PIGY (phosphatidylinositol glycan anchor biosynthesis class Y)
- GBA2 (glucosylceramidase beta 2)
- B3GALT5 (beta-1,3-galactosyltransferase 5)
- PIGV (phosphatidylinositol glycan anchor biosynthesis class V)
- PIGC (phosphatidylinositol glycan anchor biosynthesis class C)
- B3GALT4 (beta-1,3-galactosyltransferase 4)
- PIGB (phosphatidylinositol glycan anchor biosynthesis class B)
- GLTPD2 (glycolipid transfer protein domain containing 2)
- ST8SIA1 (ST8 alpha-N-acetyl-neuraminide alpha-2,8-sialyltransferase 1)
- GPAA1 (glycosylphosphatidylinositol anchor attachment 1)
- CD1D (CD1d molecule)
- CD1E (CD1e molecule)
- PIGA (phosphatidylinositol glycan anchor biosynthesis class A)
- PLEKHA8 (pleckstrin homology domain containing A8)
- B3GNT5 (UDP-GlcNAc:betaGal beta-1,3-N-acetylglucosaminyltransferase 5)
- NEU3 (neuraminidase 3)
- PIGM (phosphatidylinositol glycan anchor biosynthesis class M)
- PIGU (phosphatidylinositol glycan anchor biosynthesis class U)
- PIGX (phosphatidylinositol glycan anchor biosynthesis class X)
- PIGQ (phosphatidylinositol glycan anchor biosynthesis class Q)
- CPTP (ceramide-1-phosphate transfer protein)
- PIGH (phosphatidylinositol glycan anchor biosynthesis class H)
- NPC2 (NPC intracellular cholesterol transporter 2)

Gene list: Ganglioside GM1 (d18:0/14:0)
Link: http://www.hmdb.ca/metabolites/HMDB11876
